Organism: Homo sapiens
Source: Probes & Drugs

Targets (7):
- OPRK1 (opioid receptor kappa 1): biochemical pActivity 5.82
- RORC (RAR related orphan receptor C): biochemical pActivity 4.75
- NR1I2 (nuclear receptor subfamily 1 group I member 2): biochemical pActivity 5.96
- MAOA (monoamine oxidase A): biochemical pActivity 4.75
- HTR2A (5-hydroxytryptamine receptor 2A): cellular pActivity 5.13
- LMNA (lamin A/C): biochemical pActivity 5.1
- KCNH2 (potassium voltage-gated channel subfamily H member 2): inhibitor; drug target

Compound: LIRANAFTATE
